Organism: Homo sapiens
Source: miEAA, miRBase Seed family mature

microRNAs (1):
- hsa-miR-450b-5p

microRNA set: UUUGCAA
